Organism: Caenorhabditis elegans
Source: WormBase anatomy annotations

Genes expressed here (8):
- myrf-2 (Myelin regulatory factor homolog 2, N-terminal): WBPaper00040986
- ten-1 (EGF-like domain-containing protein;Teneurin-1;Tox-GHH domain-containing protein): WBPaper00025239
- egl-18 (Putative transcription factor egl-18): WBPaper00004833
- elt-6 (Transcription factor elt-6): WBPaper00004833
- pal-1 (Homeobox protein pal-1): WBPaper00040986; WBPaper00004499
- mab-5 (Homeobox protein mab-5): WBPaper00001639
- hcp-3 (Histone H3-like centromeric protein hcp-3): uncertain, WBPaper00005281
- nhr-2 (Nuclear hormone receptor family member nhr-2): uncertain, WBPaper00002779

Structure: ABplpppppa
embryonic cell
Identifier: WBbt:0006343
Parent terms: is a embryonic cell
